Organism: Aspergillus nidulans FGSC A4
Source: Gene Ontology annotations
Aspect: molecular function
Evidence codes: IBA biological aspect of ancestor; IEA electronic annotation

Genes annotated directly (3):
- ANIA_02308 (chloride channel protein): enables, IEA
- ANIA_06311 (chloride channel protein): enables, IBA; IEA
- ANIA_06107 (chloride channel protein clcA): enables, IBA; IEA

Further genes annotated to more specific terms (3):
ANIA_02251, ANIA_04478, ANIA_06909

GO term: chloride transmembrane transporter activity
Enables the transfer of chloride ions from one side of a membrane to the other.
Identifier: GO:0015108
Synonyms: chloride ion transmembrane transporter activity
Parent terms: is a monoatomic anion transmembrane transporter activity
Child terms with annotated genes: chloride channel activity (4); chloride:monoatomic cation symporter activity (1)
